GO term: stem cell differentiation
Species: Drosophila melanogaster
Database: Gene Ontology annotations
Description: The process in which a relatively unspecialized cell acquires specialized features of a stem cell. A stem cell is a cell that retains the ability to divide and proliferate throughout life to provide progenitor cells that can differentiate into specialized cells.
Identifier: GO:0048863
Parent terms: is a cell differentiation
Child terms with annotated genes: cardioblast differentiation (15); stem cell development (1); stem cell fate commitment (6)
Aspect: biological process
Evidence codes: IBA biological aspect of ancestor; IEA electronic annotation; IMP mutant phenotype

Genes annotated directly (9):
- Delta (delta): involved in, IMP PMID:17070683; IEA
- mei-P26 (meiotic P26): involved in, IMP PMID:22438571
- N (Notch): involved in, IMP PMID:17070683; IEA
- NELF-B (NELF-B): involved in, IBA
- Ras85D (Ras oncogene at 85D): involved in, IMP PMID:20432470
- sav (salvador): involved in, IMP PMID:20432470
- scrib (scribble): involved in, IMP PMID:20432470
- SERCA (Sarco/endoplasmic reticulum Ca(2+)-ATPase): involved in, IMP PMID:23434461
- Smn (survival motor neuron): involved in, IMP (occurs in neuroblast (sensu Vertebrata); occurs in larval stage; occurs in male germ line stem cell) PMID:21490958

Further genes annotated to more specific terms (21):
- Sara (Smad anchor for receptor activation)
- fz (frizzled)
- pyr (pyramus)
- robo2 (roundabout 2)
- abd-A (abdominal A)
- mid (midline)
- S (Star)
- tin (tinman)
- spi (spitz)
- fand (fandango)
- wg (wingless)
- htl (heartless)
- dpp (decapentaplegic)
- Rbp6 (RNA-binding protein 6)
- fz2 (frizzled 2)
- svp (seven up)
- H15 (H15)
- EcR (Ecdysone receptor)
- pnr (pannier)
- rho (rhomboid)
- Egfr (Epidermal growth factor receptor)
